Set: Toll Like Receptor 7/8 (TLR7/8) Cascade R-HSA-168181
Species: Homo sapiens
Database: Enrichr library Reactome 2022
Set type: genes taking part in a curated pathway
Resource: https://reactome.org/download-data

Genes (103):
AGER, ALPK1, APP, BTRC, CASP8, CHUK, CREB1, CUL1, DUSP3, DUSP4, DUSP6, DUSP7, ECSIT, FBXW11, FOS, GDNF, HMGB1, HOXC13, IKBIP, IKBKB, IKBKG, IRAK1, IRAK2, IRAK4, IRF7,
JUN, KCNH8, LRRC14, LY96, MAP2K1, MAP2K3, MAP2K4, MAP2K6, MAP2K7, MAP3K1, MAP3K7, MAP3K8, MAPK1, MAPK10, MAPK11, MAPK14, MAPK3, MAPK7, MAPK8, MAPK9, MAPKAPK2, MAPKAPK3, MEF2A, MEF2C, MYD88,
N4BP1, NDUFA2, NFKB1, NFKB2, NFKBIA, NFKBIB, NKIRAS1, NKIRAS2, NLRC5, NLRX1, NOD1, NOD2, PELI1, PELI2, PELI3, PPP2CA, PPP2CB, PPP2R1A, PPP2R1B, PPP2R5D, RELA, RIPK2, RPS27A, RPS6KA1, RPS6KA2,
RPS6KA3, RPS6KA5, S100A12, S100B, SAA2, SKP1, TAB1, TAB2, TAB3, TANK, TICAM1, TIFA, TLR4, TLR7, TLR8, TLR9, TMED7-TICAM2, TNIP2, TP53, TRAF6, UBA52, UBB, UBC, UBE2N, UBE2V1,
USP14, USP18, VRK3
